# Multifocal epileptiform discharges

Organism: Homo sapiens
Source: DisGeNET, all sources
Class: Finding

Score 0.1 to 0.3 (52):
- TPP1 (tripeptidyl peptidase 1)
- FGF12 (fibroblast growth factor 12)
- GNB1 (G protein subunit beta 1)
- GRIK2 (glutamate ionotropic receptor kainate type subunit 2)
- HNMT (histamine N-methyltransferase)
- NDST1 (N-deacetylase and N-sulfotransferase 1)
- MYD88 (MYD88 innate immune signal transduction adaptor)
- PIGC (phosphatidylinositol glycan anchor biosynthesis class C)
- PPP3CA (protein phosphatase 3 catalytic subunit alpha)
- CLIP1 (CAP-Gly domain containing linker protein 1)
- SARS1 (seryl-tRNA synthetase 1)
- SCN8A (sodium voltage-gated channel alpha subunit 8)
- ST3GAL3 (ST3 beta-galactoside alpha-2,3-sialyltransferase 3)
- EZR (ezrin)
- USP7 (ubiquitin specific peptidase 7)
- TUSC3 (tumor suppressor candidate 3)
- PRSS12 (serine protease 12)
- CRADD (CARD and death domain containing adaptor protein)
- ST3GAL5 (ST3 beta-galactoside alpha-2,3-sialyltransferase 5)
- AIMP1 (aminoacyl tRNA synthetase complex interacting multifunctional protein 1)
- MED23 (mediator complex subunit 23)
- TECR (trans-2,3-enoyl-CoA reductase)
- DNM1L (dynamin 1L)
- WARS2 (tryptophanyl tRNA synthetase 2, mitochondrial)
- KDM5B (lysine demethylase 5B)
- MAN1B1 (mannosidase alpha class 1B member 1)
- TNIK (TRAF2 and NCK interacting kinase)
- WASHC4 (WASH complex subunit 4)
- FRRS1L (ferric chelate reductase 1 like)
- DCPS (decapping enzyme, scavenger)
- SLC45A1 (solute carrier family 45 member 1)
- YARS2 (tyrosyl-tRNA synthetase 2)
- CRBN (cereblon)
- PIGP (phosphatidylinositol glycan anchor biosynthesis class P)
- RSRC1 (arginine and serine rich coiled-coil 1)
- ACTL6B (actin like 6B)
- CC2D1A (coiled-coil and C2 domain containing 1A)
- NSUN2 (NOP2/Sun RNA methyltransferase 2)
- LINS1 (lines homolog 1)
- FMN2 (formin 2)
- FERRY3 (FERRY endosomal RAB5 effector complex subunit 3)
- MBOAT7 (membrane bound acylglycerophosphatidylinositol O-acyltransferase MBOAT7)
- CARS2 (cysteinyl-tRNA synthetase 2, mitochondrial)
- FBXO31 (F-box protein 31)
- ZC3H14 (zinc finger CCCH-type containing 14)
- PGAP1 (post-GPI attachment to proteins inositol deacylase 1)
- EDC3 (enhancer of mRNA decapping 3)
- LMAN2L (lectin, mannose binding 2 like)
- MED25 (mediator complex subunit 25)
- TRAPPC9 (trafficking protein particle complex subunit 9)
- METTL23 (methyltransferase 23, arginine)
- B3GALNT2 (beta-1,3-N-acetylgalactosaminyltransferase 2)

UMLS: C4021219
